Organism: Homo sapiens
Source: Harmonizome dataset GO Biological Process Annotations 2025
Set type: biological process
Association: gene-biological process associations from curated gene annotations
Measurement: association by literature curation

Genes (26):
TSPO, GPR143, TYR, TRPC1, ALAD, SLC25A38, CPOX, PARD3, ALAS1, PPOX, OCA2, FLVCR1, COX10, UROS, ALAS2, CITED1, ABCB10, ATP5IF1, TYRP1, HMBS, FECH, UROD, PGRMC1, COX15, NFE2L1,
FXN

Set: pigment biosynthetic process
The chemical reactions and pathways resulting in the formation of a pigment, any general or particular coloring matter in living organisms, e.g. melanin. (Gene Ontology, GO_0046148)
Link: http://amigo.geneontology.org/amigo/term/GO:0046148
